# negative regulation of neural crest formation (GO:0090301)

Organism: Danio rerio
Source: FishEnrichr library GO Biological Process GeneRIF Predicted zscore
Set type: genes predicted for the term from their co-expression with genes already linked to it

Genes (89):
- ackr3b (atypical chemokine receptor 3b)
- ajuba (ajuba LIM protein)
- amotl2a (angiomotin like 2a)
- barx1 (BARX homeobox 1)
- boc (BOC cell adhesion associated, oncogene regulated)
- cav1 (caveolin 1)
- cd2ap (CD2 associated protein)
- cdh2 (cadherin 2, type 1, N-cadherin (neuronal))
- cdkn1ca (cyclin dependent kinase inhibitor 1Ca)
- cdon (cell adhesion associated, oncogene regulated)
- cemip2 (cell migration inducing hyaluronidase 2)
- col11a2 (collagen, type XI, alpha 2)
- col18a1a (collagen type XVIII alpha 1 chain a)
- col1a1b (collagen, type I, alpha 1b)
- col2a1a (collagen, type II, alpha 1a)
- col2a1b (collagen, type II, alpha 1b)
- col9a1b (collagen, type IX, alpha 1b)
- crabp2a (cellular retinoic acid binding protein 2, a)
- creb3l2 (cAMP responsive element binding protein 3 like 2)
- cyp26b1 (cytochrome P450 family 26 subfamily B member 1)
- dla (deltaA)
- dlx2a (distal-less homeobox 2a)
- dlx3b (distal-less homeobox 3b)
- dlx5a (distal-less homeobox 5a)
- dusp6 (dual specificity phosphatase 6)
- ednraa (endothelin receptor type Aa)
- epha4a (eph receptor A4a)
- ephb4b (eph receptor B4b)
- foxc1a (forkhead box C1a)
- foxc1b (forkhead box C1b)
- fzd2 (frizzled class receptor 2)
- fzd7a (frizzled class receptor 7a)
- gli2a (GLI family zinc finger 2a)
- gna12a (G protein subunit alpha 12a)
- gpc4 (glypican 4)
- hapln1a (hyaluronan and proteoglycan link protein 1a)
- hes1 (hes family bHLH transcription factor 1)
- hoxd4a (homeobox D4a)
- id1 (inhibitor of DNA binding 1, HLH protein)
- igf2bp1 (insulin like growth factor 2 mRNA binding protein 1)
- inppl1a (inositol polyphosphate phosphatase like 1a)
- jdp2b (Jun dimerization protein 2b)
- klf6a (KLF transcription factor 6a)
- loxl3b (lysyl oxidase like 3b)
- lum (lumican)
- mdka (midkine a)
- mmp14a (matrix metallopeptidase 14a (membrane-inserted))
- mmp14b (matrix metallopeptidase 14b (membrane-inserted))
- naca (nascent polypeptide associated complex subunit alpha)
- net1 (neuroepithelial cell transforming 1)
- notch3 (notch receptor 3)
- pak2a (p21 protein (Cdc42/Rac)-activated kinase 2a)
- pard6gb (par-6 family cell polarity regulator gamma b)
- pax9 (paired box 9)
- pcdh18b (protocadherin 18b)
- pdgfra (platelet-derived growth factor receptor, alpha polypeptide)
- plod1a (procollagen-lysine, 2-oxoglutarate 5-dioxygenase 1a)
- qkia (QKI, KH domain containing, RNA binding a)
- rpl22 (ribosomal protein L22)
- rpl36 (ribosomal protein L36)
- rpl5a (ribosomal protein L5a)
- rps19 (ribosomal protein S19)
- sdc2 (syndecan 2)
- sec31a (SEC31 homolog A, COPII coat complex component)
- selenon (selenoprotein N)
- serpinh1b (serpin peptidase inhibitor, clade H (heat shock protein 47), member 1b)
- shha (sonic hedgehog signaling molecule a)
- shhb (sonic hedgehog signaling molecule b)
- six1b (SIX homeobox 1b)
- smad1 (SMAD family member 1)
- smo (smoothened, frizzled class receptor)
- sox2 (SRY-box transcription factor 2)
- sox5 (SRY-box transcription factor 5)
- sox9a (SRY-box transcription factor 9a)
- sox9b (SRY-box transcription factor 9b)
- sparc (secreted protein, acidic, cysteine-rich (osteonectin))
- spry4 (sprouty homolog 4 (Drosophila))
- srgap2 (SLIT-ROBO Rho GTPase activating protein 2)
- sulf1 (sulfatase 1)
- tbx2b (T-box transcription factor 2b)
- tfap2a (transcription factor AP-2 alpha)
- tmsb4x (thymosin beta 4 X-linked)
- tp63 (tumor protein p63)
- wls (Wnt ligand secretion mediator)
- wnt5b (wingless-type MMTV integration site family, member 5b)
- yap1 (Yes1 associated transcriptional regulator)
- ybx1 (Y box binding protein 1)
- zbtb16a (zinc finger and BTB domain containing 16a)
- zeb1b (zinc finger E-box binding homeobox 1b)
